# Trophoblasts

Organism: Homo sapiens
Source: miEAA, miRWalk Organs mature

microRNAs (10):
hsa-miR-106a-5p, hsa-miR-199b-5p, hsa-miR-19b-3p, hsa-miR-205-5p, hsa-miR-224-5p, hsa-miR-335-5p, hsa-miR-34a-5p, hsa-miR-424-5p, hsa-miR-491-5p, hsa-miR-93-5p
